Organism: Schizosaccharomyces pombe
Source: Gene Ontology annotations
Aspect: molecular function
Evidence codes: IBA biological aspect of ancestor; IEA electronic annotation

Genes annotated directly (1):
- coq3: enables, IEA; IBA

GO term: polyprenyldihydroxybenzoate methyltransferase activity
Catalysis of the reaction: a 3,4-dihydroxy-5-all-trans-polyprenylbenzoate + S-adenosyl-L-methionine = a 3-methoxy,4-hydroxy-5-all-trans-polyprenylbenzoate + S-adenosyl-L-homocysteine + H+.
Identifier: GO:0010420
Synonyms: 3,4-dihydroxy-5-polyprenylbenzoic acid O-methyltransferase activity
Parent terms: is a S-adenosylmethionine-dependent methyltransferase activity
